Gene list: CEPDL(WBbt:0004938)
Species: Caenorhabditis elegans
Database: WormEnrichr library Anatomic Associations WormBase 2018
Set type: genes associated with an anatomical structure

Genes (36):
- ace-1 (Acetylcholinesterase 1)
- arrd-17 (Arrestin domain-containing protein 17)
- asic-1 (Degenerin-like protein asic-1)
- atat-2 (Alpha-tubulin N-acetyltransferase 2)
- bas-1 (Aromatic-L-amino-acid decarboxylase)
- cat-1 (Major facilitator superfamily (MFS) profile domain-containing protein)
- cat-2 (Biopterin-dependent aromatic amino acid hydroxylase family profile domain-containing protein;Tyrosine 3-monooxygenase)
- cat-4 (GTP cyclohydrolase 1)
- ceh-10 (Homeobox protein ceh-10)
- ceh-40 (Homeobox protein ceh-40)
- che-2 (WD_REPEATS_REGION domain-containing protein)
- cle-1 (Collagen alpha-1(XVIII) chain;Endostatin domain-containing protein;Fibronectin type-III domain-containing protein)
- dat-1 (Sodium-dependent dopamine transporter)
- dop-2 (Dopamine receptor 2)
- efhc-1 (DM10 domain-containing protein)
- egl-43 (Zinc finger protein egl-43)
- fax-1 (Nuclear hormone receptor family member fax-1)
- flp-22 (SPSAKWMRF-amide 3)
- hlh-13 (Helix-loop-helix protein 13)
- mapk-15 (Mitogen-activated protein kinase 15)
- nhr-67 (Nuclear hormone receptor family member nhr-67)
- nid-1 (Nidogen)
- octr-1 (G-protein coupled receptors family 1 profile domain-containing protein)
- pnc-1 (nicotinamidase)
- ptc-3 (Protein patched homolog 3)
- qdpr-1 (Dihydropteridine reductase)
- sin-3 (Paired amphipathic helix protein sin-3)
- sng-1 (Synaptogyrin homolog 1)
- srab-12 (Serpentine Receptor, class AB (class A-like))
- sulp-2 (STAS domain-containing protein)
- tba-9 (Tubulin alpha chain)
- tbb-4 (Tubulin beta-4 chain)
- tsp-17 (Tetraspanin-17)
- tyra-3 (G-protein coupled receptors family 1 profile domain-containing protein)
- unc-9 (Innexin;Innexin unc-9)
- vem-1 (Protein vem-1)
